Set: Paris-Trousseau thrombocytopenia
Species: Homo sapiens
Database: Enrichr library Rare Diseases AutoRIF Gene Lists
Set type: genes associated with a disease
Resource: https://amp.pharm.mssm.edu/geneshot/

Genes (86):
- ABCG5 (ATP binding cassette subfamily G member 5)
- ABCG8 (ATP binding cassette subfamily G member 8)
- ACP1 (acid phosphatase 1)
- ACP5 (acid phosphatase 5, tartrate resistant)
- ACTN1 (actinin alpha 1)
- AKT1 (AKT serine/threonine kinase 1)
- ANKRD26 (ankyrin repeat domain 26)
- ARC (activity regulated cytoskeleton associated protein)
- ARHGAP32 (Rho GTPase activating protein 32)
- ATM (ATM serine/threonine kinase)
- BCR (BCR activator of RhoGEF and GTPase)
- BMPR2 (bone morphogenetic protein receptor type 2)
- BSX (brain specific homeobox)
- CD34 (CD34 molecule)
- CDC42 (cell division cycle 42)
- CHAT (choline O-acetyltransferase)
- CIC (capicua transcriptional repressor)
- CTLA4 (cytotoxic T-lymphocyte associated protein 4)
- CYCS (cytochrome c, somatic)
- DIAPH1 (diaphanous related formin 1)
- EFS (embryonal Fyn-associated substrate)
- ELANE (elastase, neutrophil expressed)
- ETS1 (ETS proto-oncogene 1, transcription factor)
- ETV6 (ETS variant transcription factor 6)
- FAS (Fas cell surface death receptor)
- FLI1 (Fli-1 proto-oncogene, ETS transcription factor)
- FLNA (filamin A)
- GABARAP (GABA type A receptor-associated protein)
- GATA1 (GATA binding protein 1)
- GP6 (glycoprotein VI platelet)
- GP9 (glycoprotein IX platelet)
- GPI (glucose-6-phosphate isomerase)
- HEPACAM (hepatic and glial cell adhesion molecule)
- HOXA10 (homeobox A10)
- HOXA11 (homeobox A11)
- HP (haptoglobin)
- INS (insulin)
- ITGA2 (integrin subunit alpha 2)
- ITGA2B (integrin subunit alpha 2b)
- ITGB3 (integrin subunit beta 3)
- JAK2 (Janus kinase 2)
- JAK3 (Janus kinase 3)
- JAM3 (junctional adhesion molecule 3)
- KIRREL3 (kirre like nephrin family adhesion molecule 3)
- KRAS (KRas proto-oncogene, GTPase)
- LRBA (LPS responsive beige-like anchor protein)
- MANEA (mannosidase endo-alpha)
- MPL (MPL proto-oncogene, thrombopoietin receptor)
- MYH10 (myosin heavy chain 10)
- MYH9 (myosin heavy chain 9)
- NCAPD3 (non-SMC condensin II complex subunit D3)
- NFRKB (nuclear factor related to kappaB binding protein)
- NTM (neurotrimin)
- OPCML (opioid binding protein/cell adhesion molecule like)
- PDK1 (pyruvate dehydrogenase kinase 1)
- PDPK1 (3-phosphoinositide dependent protein kinase 1)
- PIK3CD (phosphatidylinositol-4,5-bisphosphate 3-kinase catalytic subunit delta)
- PIR (pirin)
- POLE (DNA polymerase epsilon, catalytic subunit)
- PRKACG (protein kinase cAMP-activated catalytic subunit gamma)
- PTEN (phosphatase and tensin homolog)
- PTER (phosphotriesterase related)
- PTPN22 (protein tyrosine phosphatase non-receptor type 22)
- PTPRJ (protein tyrosine phosphatase receptor type J)
- PTS (6-pyruvoyltetrahydropterin synthase)
- RHO (rhodopsin)
- RHOA (ras homolog family member A)
- RUNX1 (RUNX family transcription factor 1)
- SBDS (SBDS ribosome maturation factor)
- SDHD (succinate dehydrogenase complex subunit D)
- SEM1 (SEM1 26S proteasome subunit)
- SH2B1 (SH2B adaptor protein 1)
- SHANK3 (SH3 and multiple ankyrin repeat domains 3)
- SLC2A1 (solute carrier family 2 member 1)
- SMCP (sperm mitochondria associated cysteine rich protein)
- SNX19 (sorting nexin 19)
- SRC (SRC proto-oncogene, non-receptor tyrosine kinase)
- STAT3 (signal transducer and activator of transcription 3)
- TECTA (tectorin alpha)
- TEK (TEK receptor tyrosine kinase)
- TF (transferrin)
- THYN1 (thymocyte nuclear protein 1)
- TPO (thyroid peroxidase)
- TRPM7 (transient receptor potential cation channel subfamily M member 7)
- TUBB1 (tubulin beta 1 class VI)
- TYR (tyrosinase)
